# hsa-miR-450b-3p

Organism: Homo sapiens
Source: DIANA-TarBase v9

Targets supported by HITS-CLIP (112):
- ABI2 (abl interactor 2)
- APLP1 (amyloid beta precursor like protein 1)
- APMAP (adipocyte plasma membrane associated protein)
- APP (amyloid beta precursor protein)
- ASXL1 (ASXL transcriptional regulator 1)
- ASXL2 (ASXL transcriptional regulator 2)
- ATF2 (activating transcription factor 2)
- ATF7IP (activating transcription factor 7 interacting protein)
- BBX (BBX high mobility group box domain containing)
- BCL9 (BCL9 transcription coactivator)
- CDC42 (cell division cycle 42)
- CHMP7 (charged multivesicular body protein 7)
- CORO1C (coronin 1C)
- CTTN (cortactin)
- DCUN1D4 (defective in cullin neddylation 1 domain containing 4)
- DDX24 (DEAD-box helicase 24)
- DENND4A (DENN domain containing 4A)
- DGKI (diacylglycerol kinase iota)
- DHX40 (DEAH-box helicase 40)
- EFNA3 (ephrin A3)
- EIF4H (eukaryotic translation initiation factor 4H)
- ENSG00000266997
- ENSG00000289694
- EPHA4 (EPH receptor A4)
- FH (fumarate hydratase)
- FUBP1 (far upstream element binding protein 1)
- GART (phosphoribosylglycinamide formyltransferase, phosphoribosylglycinamide synthetase, phosphoribosylaminoimidazole synthetase)
- GBF1 (golgi brefeldin A resistant guanine nucleotide exchange factor 1)
- GLRB (glycine receptor beta)
- GLUL (glutamate-ammonia ligase)
- GNAI1 (G protein subunit alpha i1)
- GOSR1 (golgi SNAP receptor complex member 1)
- HECTD1 (HECT domain E3 ubiquitin protein ligase 1)
- HSPA4 (heat shock protein family A (Hsp70) member 4)
- HSPA9 (heat shock protein family A (Hsp70) member 9)
- HTT (huntingtin)
- ING4 (inhibitor of growth family member 4)
- IP6K2 (inositol hexakisphosphate kinase 2)
- ITGB1BP1 (integrin subunit beta 1 binding protein 1)
- KIAA1217 (KIAA1217)
- KIDINS220 (kinase D interacting substrate 220)
- KIF1B (kinesin family member 1B)
- LMBR1L (limb development membrane protein 1 like)
- LRRTM2 (leucine rich repeat transmembrane neuronal 2)
- LYST (lysosomal trafficking regulator)
- MGAT3 (beta-1,4-mannosyl-glycoprotein 4-beta-N-acetylglucosaminyltransferase)
- MLLT3 (MLLT3 super elongation complex subunit)
- MRTFB (myocardin related transcription factor B)
- MYCBP2 (MYC binding protein 2)
- MYO5B (myosin VB)
- NAV2 (neuron navigator 2)
- NCAM1 (neural cell adhesion molecule 1)
- NCKAP1 (NCK associated protein 1)
- NFIX (nuclear factor I X)
- NLGN1 (neuroligin 1)
- NLGN4X (neuroligin 4 X-linked)
- NSD1 (nuclear receptor binding SET domain protein 1)
- NSD3 (nuclear receptor binding SET domain protein 3)
- NUP88 (nucleoporin 88)
- NXF1 (nuclear RNA export factor 1)
- OGFOD1 (2-oxoglutarate and iron dependent oxygenase domain containing 1)
- OLFM2 (olfactomedin 2)
- OSBPL10 (oxysterol binding protein like 10)
- PALS2 (protein associated with LIN7 2, MAGUK p55 family member)
- PCDH18 (protocadherin 18)
- PHF1 (PHD finger protein 1)
- PIM2 (Pim-2 proto-oncogene, serine/threonine kinase)
- PLCL1 (phospholipase C like 1 (inactive))
- POU2F1 (POU class 2 homeobox 1)
- PPP1R13B (protein phosphatase 1 regulatory subunit 13B)
- PPP1R17 (protein phosphatase 1 regulatory subunit 17)
- PRRC2B (proline rich coiled-coil 2B)
- PSAP (prosaposin)
- PTPRE (protein tyrosine phosphatase receptor type E)
- PTPRR (protein tyrosine phosphatase receptor type R)
- RAB1A (RAB1A, member RAS oncogene family)
- RAB3GAP1 (RAB3 GTPase activating protein catalytic subunit 1)
- RALGDS (ral guanine nucleotide dissociation stimulator)
- RBM27 (RNA binding motif protein 27)
- RBM27-POU4F3 (RBM27-POU4F3 readthrough)
- RELCH (RAB11 binding and LisH domain, coiled-coil and HEAT repeat containing)
- RIF1 (replication timing regulatory factor 1)
- RNF11 (ring finger protein 11)
- RPL17 (ribosomal protein L17)
- RPL17-C18orf32 (RPL17-C18orf32 readthrough)
- SAR1A (secretion associated Ras related GTPase 1A)
- SCG2 (secretogranin II)
- SCG3 (secretogranin III)
- SEMA3C (semaphorin 3C)
- SLC1A2 (solute carrier family 1 member 2)
- SNRNP70 (small nuclear ribonucleoprotein U1 subunit 70)
- SNX7 (sorting nexin 7)
- SOCS5 (suppressor of cytokine signaling 5)
- SOX12 (SRY-box transcription factor 12)
- SPOCK1 (SPARC (osteonectin), cwcv and kazal like domains proteoglycan 1)
- SPPL3 (signal peptide peptidase like 3)
- SRSF10 (serine and arginine rich splicing factor 10)
- SYNPO (synaptopodin)
- SYT16 (synaptotagmin 16)
- SYT4 (synaptotagmin 4)
- TAF9B (TATA-box binding protein associated factor 9b)
- TMEM178B (transmembrane protein 178B)
- TMEM65 (transmembrane protein 65)
- TMOD2 (tropomodulin 2)
- TOP2B (DNA topoisomerase II beta)
- TP53BP1 (tumor protein p53 binding protein 1)
- TPI1 (triosephosphate isomerase 1)
- UBE2W (ubiquitin conjugating enzyme E2 W)
- UGCG (UDP-glucose ceramide glucosyltransferase)
- UHRF2 (ubiquitin like with PHD and ring finger domains 2)
- WDR47 (WD repeat domain 47)
- ZC3H18 (zinc finger CCCH-type containing 18)
